Organism: Schizosaccharomyces pombe
Source: PomBase single-locus phenotype annotations

Genes whose perturbation gives this phenotype (2):
- atg22 (vacuolar amino acid transmembrane transporter Atg22): atg22delta (deletion, Substance quantification) PMID:21307582
- vma1 (V-type ATPase V1 domain-containing subunit A): vma1delta (deletion, Substance quantification) PMID:19734666

Phenotype: normal vacuolar asparagine level
A cell phenotype observed in the vegetative growth phase of the life cycle in which the amount of L-asparagine measured in the vacuole is normal (i.e. indistinguishable from wild type).
Identifier: FYPO:0001624
Synonyms: normal level of asparagine in vacuole; normal vacuolar asparagine level during vegetative growth; normal vacuolar L-asparagine level
Parent terms: is a normal level of substance in vacuole
